Beta-hexosaminidase subunit beta (HEXB)
Therapeutic Target Database, clinical trial target

Gene: HEXB
Synonyms: Beta-N-acetylhexosaminidase subunit beta; Hexosaminidase subunit B; Cervical cancer proto-oncogene 7 protein; HCC-7; N-acetyl-beta-glucosaminidase subunit beta
Class: Glycosyl hydrolase
EC number: EC 3.2.1.52
Function: Hydrolyzes the non-reducing end N-acetyl-D-hexosamine and/or sulfated N-acetyl-D-hexosamine of glycoconjugates, such as the oligosaccharide moieties from proteins and neutral glycolipids, or from certain mucopolysaccharides (PubMed:11707436, PubMed:9694901, PubMed:8672428, PubMed:8123671). The isozyme B does not hydrolyze each of these substrates, however hydrolyzes efficiently neutral oligosaccharide (PubMed:11707436). Only the isozyme A is responsible for the degradation of GM2 gangliosides in the presence of GM2A (PubMed:9694901, PubMed:8672428, PubMed:8123671). During fertilization is responsible, at least in part, for the zona block to polyspermy. Present in the cortical granules of non-activated oocytes, is exocytosed during the cortical reaction in response to oocyte activation and inactivates the sperm galactosyltransferase-binding site, accounting for the block in sperm binding to the zona pellucida (By similarity). {ECO:0000250|UniProtKB:P20060, ECO:0000269|PubMed:11707436, ECO:0000269|PubMed:8123671, ECO:0000269|PubMed:8672428, ECO:0000269|PubMed:9694901}.

Drugs by highest clinical status
Phase 1/2: TSHA-101
Phase 1: AXO-AAV-GM2
